Organism: Homo sapiens
Source: Gene Ontology annotations
Aspect: biological process
Evidence codes: IBA biological aspect of ancestor; IMP mutant phenotype

Genes annotated directly (1):
- GTF2B (general transcription factor IIB): involved in, IMP PMID:10318856; IBA

GO term: transcriptional start site selection at RNA polymerase II promoter
Any process involved in the selection of the specific location within the template strand of an RNA polymerase II promoter for hybridization of the cognate ribonucleotides and formation of first phosphodiester bond within the nascent transcript.
Identifier: GO:0001174
Parent terms: is a DNA-templated transcriptional start site selection; part of transcription initiation at RNA polymerase II promoter
